Organism: Homo sapiens
Source: Harmonizome dataset COSMIC Cell Line Gene Mutation Profiles
Set type: cell line
Association: gene-cell line associations by mutation of gene in cell line
Measurement: gene mutation by data aggregation

Genes (918):
MMP25, COL21A1, TLK2, FIP1L1, LIPH, ABCC11, RPGRIP1, SFXN4, IARS1, NUMB, ZAP70, UBR5, GALC, ADGRL3, KCNF1, NRXN1, WNK2, IL2RA, HOXA4, KLKB1, TSPAN4, CHD5, DACT1, PLAT, WDR5,
MBTD1, ADGRA1, HECW1, FBXW10, TRHDE, DIAPH2, TRPM3, ZBTB17, SELP, ZMAT1, FSIP2, KIAA1671, PCBP4, PELP1, LRRC57, KCNC1, IWS1, TDRD1, VAV2, TFPI2, MFN2, CCDC141, STARD9, VWA5A, PTH2R,
MKX, NME1-NME2, ZC2HC1C, SART3, CSE1L, PLCL2, NOC2L, PROX2, ZNF582, SLC25A45, MED12L, LPCAT2, HNMT, DNAH17, CHPF, ANKRD36C, MMS19, CUBN, ZNF10, IL33R, OVOL3, DCHS2, FNDC1, ARHGDIG, RREB1,
C7, ARMC2, MAP3K13, CEP112, CCDC116, ZNF44, LRRK2, USP40, DYRK2, KMT2C, COL20A1, ZNF333, PSPC1, COL5A2, HMMR, TOR1B, PLCL1, SCN3A, OR2B11, PZP, ANGPTL5, GRAMD1B, SLC6A5, SCRN3, COL11A1,
KREMEN1, PCMTD1, DHX34, CXCR4, HEXIM2, FLT4, LRGUK, SCN9A, GOLGA4, FOXN2, MAP2K5, AKAP9, IFT54, NUCLEOLIN, ROS1, BAHD1, OR4C6, IFNL3, HIC1, CLN8, SLCO1C1, GABRR2, RYR2, ADGRF3, OTX2,
UBIAD1, HEPACAM, IKZF2, PPP1R26, TRPC1, FBN2, PSG6, MYOC, TREML4, DGKD, RACGAP1, ARPP21, AKAP6, TMEM132C, FOLH1, OSBPL6, PYCR1, MTIF2, PRAMEF1, PRKCD, TFF2, TELO2, PCDHGC5, TECPR2, SOHLH2,
ITGAL, MPV17L, FLG2, CPVL, CHFR, PPP1R21, ZNF157, SPTBN1, PRODH2, TRIM45, SUCLA2, MYT1L, AMOT, RPLP0, SLIT3, LHB, ZNF43, DISP2, NDEL1, PCDHB7, LGALS13, ZNF611, ANK1, JMJD1C, ELP1,
HSPBP1, NLRC5, ZNF503, LENG9, INO80, MS4A12, CPAMD8, ARHGAP23, ANO1, LMNA, MLLT6, CACNA1D, E2F1, FANCA, C9, RIN2, CCP110, PLXNB2, FLG, CREBBP, THAP9, CTTNBP2NL, TPR, MACF1, PIK3CA,
PTPRM, SPON1, SLC67A2, SPATA31F1, TNS2, PRSS21, TLL2, TJAP1, CAPN2, MYO18B, GART, PDE6C, FAM120B, CAMKK2, CPA1, SPTBN4, CDH10, ULK2, ACACB, FAM151B, ZC3H4, OR7A10, ZZEF1, A2ML1, ATF7IP2,
LIMS2, SSBP1, MYH14, SLC7A10, DLK2, HECTD1, PLEKHO1, FARS2, MYH8, SETD2, CEP170B, SLC4A4, DNAAF5, DNAJC9-AS1, GNB3, MOV10L1, CDC6, ARHGAP8, YWHAG, ZNF398, MUC5AC, HLA-C, RPRD1B, MUC5B, TAAR6,
FRAS1, LTBP2, ATP6V1B1, ZNF780B, SNRPN, SLC9A6, GNG5, FYB1, TGM1, KSR2, PHYHIP, ATAD2, GCA, ADGRV1, BMAL1, NPC1L1, TMPPE, DROSHA, ZNF107, NLRP7, PTPN22, DYRK3, ZNF627, HIF3A, CDH23,
AHNAK2, ZNF84, SHROOM3, KIR2DL3, SCML4, TEAD2, JAM2, ADGRG5, SUFU, ITGB4, TTLL1, HEPHL1, ALDOA, GIPC3, ZNF215, KLHL17, IFT46, DLGAP2, ENPP3, HSPA14, SORBS3, RNPS1, GNPTAB, STXBP2, MUC12,
FRMD5, DOT1L, THSD7A, SPEG, ADAMTS13, NRCAM, NGDN, PBRM1, USP38, ZNF280A, STON2, TVP23A, ZNF492, PHKB, EYA4, SFSWAP, UNKL, PSD3, ABR, MRTFA, NXPE1, APLN, KCTD19, XYLT2, HEATR4,
COL11A2, ZNF570, USP10, MTUS2, SULT1E1, AK4, UTP20, PRODH, ZNF484, ELF5, HSPG2, SCNN1D, CAPN9, LCT, EFS, MLH3, GRTP1, GDPD4, MYORG, PRRG1, ALG10, MAGI2, MAP2K3, KIAA2013, CCDC74B,
CACNG4, CDKL3, CDH4, GPR146, KCNJ12, ETFDH, DPP7, CLTA, SP4, CCDC183, CDC42BPG, PCDHGB4, DDX54, NGFR, PNPLA6, ZNF816, MTCL1, PRKD1, DLG2, SOX13, ZBTB43, BOD1L1, FAM149A, SLC35H1, POLE,
ARHGEF16, CACNG8, MIOX, MYLK2, TRIM4, MTOR, ADAMTS2, NABP2, SIRPB2, ANKLE1, MFGE8, FCRL2, RAVER1, TNS1, PRUNE2, FAM124B, EML6, SSC5D, OR5V1, ZNF140, EIF4G3, PCDH1, RICTOR, TMEM132E, PRSS42P,
PRDM16, FOXK1, TLX3, CEP192, ZNF133, ABI3BP, ZNF420, MYH9, EGFR, AP3M1, H3C2, GK, MTMR8, OR8K3, DCTN1, ACAP1, SIPA1L3, HSD17B3, IL21R, CHD1L, HES6, CEACAM3, WDR47, ACTB, INTS5,
GRM1, LRP2, GPATCH2, USH2A, RSPO1, SLC7A1, CCSER2, ITGA7, AGAP3, SYBU, GOLGA6B, ATOH7, TIFA, E2F4, AGBL1, PCDHA7, PRDM7, WRNIP1, RNF185, FLNB, LILRB2, MCM5, DDX59, ABCA8, CD163,
PLEC, CHST15, USP48, MCM2, IQCN, NCOA3, MYBPC1, MUM1, APBB1IP, CIC, RASGRF2, ZNF366, NIN, AFG2A, ZNF573, KMT5A, UNC93A, FMN1, SNX25, GSTM5, AP1B1, H2AC13, CNOT12, CFAP65, POLD1,
FBN3, SH3GL2, ITGAX, UNC45A, OR52R1, LILRB3, POLR2A, CER1, SLC2A1, METTL22, MUC4, TNXB, ADAM33, NCOR2, PALM2AKAP2, BYSL, PACS1, CORIN, KRTAP10-6, CCDC85B, DLC1, BLTP1, FMOD, TPCN1, EXOC6,
PGLYRP4, ACOX3, OR7G1, FBXL18, MSH4, PTPRT, TMTC2, HASPIN, CEP250, KNDC1, NAPEPLD, OR52A4P, DIDO1, PTPRZ1, MGAT4C, SMC2, CAD, NHSL1, TLE2, MAML1, HSD11B1L, ZNF554, RDH12, L2HGDH, SPINT2,
CD33, KRT74, VAV3, NVL, HDAC4, HNRNPCL1, CNKSR3, NRG3, MAP3K20, CACNA1B, NUP98, SYNE2, NME2P1, EML4, SF1, TPGS2, KRT8, ZFYVE1, ABCA4, SALL1, ADAMTS6, MFSD8, MEI1, MMP20, RASGEF1B,
ZFYVE26, SLC26A11, PCM1, CHD2, CDH1, NIBAN2, COPA, PDZRN4, ZNF681, CEP97, AGXT, UNC13C, KRT71, SLC1A5, OPRM1, APPL2, TNN, XPO6, PLEKHH2, MED13L, CCDC88A, KRTAP26-1, AP5Z1, SIPA1L1, OR10J1,
MTHFR, TTN, MUC16, LRP1, CCDC107, KRT23, FSTL5, HDLBP, C8B, CYB5R3, R3HDM1, EPHA2, CYP4B1, UMOD, GLB1, LCK, ASPHD1, SOX5, TMT1A, FLT3, ARAP2, SPAG5, RYR1, RBBP8, L3MBTL1,
ADCY6, ANGPTL2, SEL1L2, PLXNA2, OBSL1, DTHD1, PRKCG, SPAG16, ZPBP2, TMX4, SAMD4A, PKD1L1, POLG, COG3, SPHKAP, ESR2, GLYATL2, ATP13A3, C1QTNF2, MST1R, HSPB1, EP300, ZNF614, OPLAH, SLC6A2,
FAM47C, IFT43, SAMD3, RABGAP1L, NLRC4, NFKBIZ, KL, OSBPL3, AP1G1, SEC16A, SLC12A3, AMELX, FMN2, ARHGAP29, HNF1B, KCNK10, DNTT, ALDH3A2, SMG6, ENG, SVEP1, ATAD5, CNTNAP2, PPM1E, DEPTOR,
ATG9B, SMPDL3A, SPPL2C, RBM10, CRLF3, KIF13B, CCDC144A, LAMP3, B3GALT5, TP53, ABCC10, TNFSF13B, PCYOX1L, GJB2, IRX5, DAP3, BRCA2, SLC6A13, USP51, TBCK, RPP40, RPS6KB1, MAMDC4, LRIG1, CACNA1C,
SLC17A2, ZNF253, NHERF1, OXSR1, PRR5-ARHGAP8, DDB1, PDIA4, DSP, TMEM38A, CSMD2, LIPM, CCDC90B, ACOT7, CLCNKB, HNRNPM, ATG9A, ATR, RPGR, ZBED4, HYDIN, PITPNC1, CCDC6, INPP5J, CMTR2, KMT2D,
PCIF1, H4C8, IQGAP2, SLC9A4, EMC3, SF3B3, IGF2R, TAS2R9, CACNA2D4, PROCA1, GCN1, NUTF2, SDR39U1, RASIP1, PPFIA4, PPCS, HPCAL4, BPIFB2, HGF, AHNAK, ABCB9, MFAP3, PKD2, TMC5, NFE2L3,
ITPKC, PAN2, MARCHF7, SEMA3B, MRM1, SNX14, SH3PXD2B, NUP88, NEBL, MYH4, MYH11, MYO9A, F12, TTC28, PRR14L, VCAN, CTNS, DNAH8, NUP58, ZNF2, COL14A1, AMER3, IFFO1, COL6A2, IGDCC4,
PTPRN, COL9A3, PCLO, INPP4A, CACNA2D2, ATMIN, DCTN5, RRP12, MSH5, DCHS1, FBXO38, SHTN1, HLA-B, TIGD7, PRRX2, ACSF2, COLGALT2, CST11, EPPK1, KIT, TSPOAP1, ASB12, POLH, LRIT2, COL24A1,
CELSR2, ELAC2, PCDHGA7, FAM177B, SEMA7A, LRP1B, PSG1, GRIA3, TMEM63C, PIK3AP1, RDM1, PDLIM7, GHSR, TRPV3, BRINP3, PCNX2, CPAP, CEP350, VILL, HOXA9, DNAI1, ZNF793, SREK1, SHANK3, FUBP1,
APCDD1L, CFAP92, HGSNAT, SOS2, ITK, GPM6A, AEBP1, ABCC3, MYO10, KIF1A, IL12RB2, AKAP11, DUOXA1, PLA2G7, ZNF850, FMO1, CCT5, ZDHHC1, NME2, HSPA2, SHANK2, CDRT15L2, CLIP3, NUP93, LRRC66,
JTB, GH1, ACAN, ELK4, GABPB1, RNF175, MICALL2, ABCB6, LSM5, ZNF200, PLEKHB2, POU2F2, SLC45A2, ZNF432, PSME4, SLC6A16, ECM1, ACD, CHD8, KCNA3, CD40, SDF2, MLXIP, DNAH6, KCNT2,
ABCA5, NEMF, GNE, ANXA7, ZNF324B, OTOG, SEC61A1, BMP1, P2RX3, ZNF510, CNTNAP4, SYCP3, MIER3, TUBA3C, EXOC2, COL5A3, MCOLN2, INO80E, CHRDL2, TRIM24, PKLR, USP24, CRYBG1, CDRT15, PGS1,
TTLL2, TMEM131, PCDHA1, BIRC2, ABCC8, MYO1C, GREB1, DCDC1, NR0B2, CLEC14A, PGF, CSK, LILRA4, ACTN2, ZNF695, NECAP1, RAB3GAP1, GAS2L1, COL5A1, CCDC74A, FCHSD1, ETS1, OTP, DDX10, SLC22A2,
SLC26A6, PRR22, BCL6, SLC46A2, DIP2B, STEAP1B, UPK1A, PSMB7, FGL1, SFTPB, HSD17B11, POGK, TRUB1, SLFN11, SP2, LAMC3, CYP3A43, SCN4A

Set: KYSE-510
disease: carcinoma, squamous cell (Cell Line Ontology, CLO_0007135)
